E-box binding (GO:0070888)
Rattus norvegicus, miEAA, GO Annotations indirect mature

microRNAs (18):
rno-let-7a-5p, rno-miR-124-3p, rno-miR-182, rno-miR-18a-5p, rno-miR-190a-5p, rno-miR-200a-3p, rno-miR-200b-3p, rno-miR-200c-3p, rno-miR-203a-3p, rno-miR-206-3p, rno-miR-27a-5p, rno-miR-30a-5p, rno-miR-30c-5p, rno-miR-338-3p, rno-miR-383-5p, rno-miR-429, rno-miR-433-3p, rno-miR-96-5p
